# GMEB2

Organism: Homo sapiens
Source: miEAA, NPInter mature

microRNAs (2):
- hsa-miR-877-3p
- hsa-miR-328-3p
